Organism: Macaca mulatta
Source: Gene Ontology annotations
Aspect: molecular function
Evidence codes: IBA biological aspect of ancestor; IEA electronic annotation; ISS sequence or structural similarity

Genes annotated directly (2):
- PPARGC1A (PPARG coactivator 1 alpha): enables, IEA; ISS
- WBP2 (WW domain binding protein 2): enables, IEA; IBA

Genes annotated directly: enables, IEA (58):
ACTN4, APEX1, ATOH1, BAP1, BCL6, CEBPB, CLOCK, DDX17, DHX9, EZH2, FOXC2, FOXO3, GATA1, GLI2, GRHL1, GRHL2, GRHL3, H1-0, H1-1, H1-2, H1-3, H1-4, H1-5, H1-6, H2AZ1,
HDAC3, HNRNPU, HSF1, INSM1, KDM4D, KLF4, MACROH2A1, MACROH2A2, MYOD1, MYOG, NEUROG3, NOTCH1, NR1H3, OGT, PAX6, PER1, PITX2, PRDM14, RARA, RELA, RUVBL2, RXRA, RXRB, SIRT6, SMAD3,
SRF, STAT3, TBR1, THRA, THRB, VAX1, VAX2, ZIC3

Genes annotated directly: enables, IBA (18):
CREBBP, JMJD1C, LEMD2, SBNO2, TOX2, TOX3, KDM3B, WBP2NL, KDM3A, KDM6B, HR, TOX4, SBNO1, LEMD3, PWP1, UTY, ATRX, POLE3

Genes annotated directly: enables, IBA; IEA (4):
EP300, KDM6A, SUZ12, TOX

Further genes annotated to more specific terms (17):
- H1-7 (H1.7 linker histone)
- H1-10 (H1.10 linker histone)
- AHDC1 (AT-hook DNA binding motif containing 1)
- A0A5F8AGQ0
- A0A5F8AIS5
- HMGN1 (high mobility group nucleosome binding domain 1)
- HMGN3 (high mobility group nucleosomal binding domain 3)
- HMGN4 (high mobility group nucleosomal binding domain 4)
- VRK1 (VRK serine/threonine kinase 1)
- HMGN5 (high mobility group nucleosome binding domain 5)
- MSL2 (MSL complex subunit 2)
- HMGA2 (high mobility group AT-hook 2)
- PCBP2 (poly(rC) binding protein 2)
- HMGN2 (high mobility group nucleosomal binding domain 2)
- RCC1 (regulator of chromosome condensation 1)
- H1-8 (H1.8 linker histone)
- CTCF (CCCTC-binding factor)

GO term: chromatin DNA binding
Binding to DNA that is assembled into chromatin.
Identifier: GO:0031490
Parent terms: is a DNA binding; is a chromatin binding
Child terms with annotated genes: nucleosomal DNA binding (22); chromatin insulator sequence binding (1); chromatin loop anchoring activity (5)
